G59626AS
Homo sapiens, Enrichr library GlyGen Glycosylated Proteins 2022

Set type: proteins carrying a glycan
Resource: https://www.glygen.org/

Genes (91):
APOB, A2M, FN1, SERPINA1, PIGR, PLXNB1, F11, F2, KIAA0232, SERPINA6, HERC2, CP, ITGB3, JCHAIN, ACP3, ITIH4, ACE2, APOM, AGT, HP, ITIH2, PPP1R21, GPLD1, TNN, PON1,
CPN2, CA5B, APOD, SERPINA7, CFI, KLK3, F13B, MPO, C4B, NAV3, FETUB, PCDH11X, LTBP1, HELQ, HRG, CLU, C1RL, ITGA2, MST1, SELENOP, KLKB1, SHBG, SERPIND1, AHSG, CFH,
HPX, NAGLU, COL12A1, TF, AFM, LTF, LAMP1, C4BPA, LAMP2, KMT5B, ATRN, AZGP1, THBS1, SERPINA3, ORM1, FGB, NCAM1, CD14, NRP1, CRB2, VTN, CFHR2, IFNAR2, ANPEP, C3,
SPARC, SAA4, FCGBP, SERPING1, C4BPB, LGALS3BP, PLG, C4A, KNG1, COL6A2, CFHR3, ORM2, KIT, L1CAM, C8A, APOH
